Organism: Caenorhabditis elegans
Source: WormBase anatomy annotations

Genes expressed here: WBPaper00050266 (4):
unc-46, unc-25, snf-11, unc-47

Structure: EF3
Identifier: WBbt:0007840
Parent terms: is a EF neuron
